GO term: Swi5-Sfr1 complex binding
Species: Candidozyma auris
Database: Gene Ontology annotations
Description: Binding to a Swi5-Sfr1 complex.
Identifier: GO:1905334
Synonyms: Sae3-Mei5 complex binding
Parent terms: is a protein-containing complex binding
Aspect: molecular function
Evidence codes: IEA electronic annotation

Genes annotated directly (1):
- RAD51 (recombinase RAD51): enables, IEA
